Disease: Rib Fractures
Species: Rattus norvegicus
Database: Rat Genome Database disease ontology annotations
Description: Fractures of any of the RIBS.
Identifier: DOID:9008717
Synonyms: Rib Fracture
Parent terms: is a Thoracic Injuries; is a Bone Fractures
Evidence codes: IEP expression pattern

Genes annotated directly (1):
- Ngf (nerve growth factor): IEP PMID:9798454
